PMC9810646-41598 2022 27273 MOESM1 ESM.docx-1-ZNF804B ZNF804B
Homo sapiens, Enrichr library Rummagene transcription factors

Study: PMC9810646
Set type: gene sets mined from supplementary tables of open-access papers
Resource: https://rummagene.com/

Genes (31):
- TNIK (TRAF2 and NCK interacting kinase)
- TECTA (tectorin alpha)
- VCPIP1 (valosin containing protein interacting protein 1)
- TANC2 (tetratricopeptide repeat, ankyrin repeat and coiled-coil containing 2)
- ZHX1 (zinc fingers and homeoboxes 1)
- SIPA1L2 (signal induced proliferation associated 1 like 2)
- USP19 (ubiquitin specific peptidase 19)
- SNX14 (sorting nexin 14)
- TRIM33 (tripartite motif containing 33)
- UBR2 (ubiquitin protein ligase E3 component n-recognin 2)
- SLC45A4 (solute carrier family 45 member 4)
- SYNM (synemin)
- WDHD1 (WD repeat and HMG-box DNA binding protein 1)
- ZC3H13 (zinc finger CCCH-type containing 13)
- TMCC1 (transmembrane and coiled-coil domain family 1)
- SRF (serum response factor)
- SUSD2 (sushi domain containing 2)
- TP53BP1 (tumor protein p53 binding protein 1)
- SMARCC1 (SWI/SNF related BAF chromatin remodeling complex subunit C1)
- SLC26A7 (solute carrier family 26 member 7)
- STK10 (serine/threonine kinase 10)
- CFAP43 (cilia and flagella associated protein 43)
- SLC22A2 (solute carrier family 22 member 2)
- TRPV3 (transient receptor potential cation channel subfamily V member 3)
- TEX10 (testis expressed 10)
- TICRR (TOPBP1 interacting checkpoint and replication regulator)
- XIRP2 (xin actin binding repeat containing 2)
- SLC7A3 (solute carrier family 7 member 3)
- TTN (titin)
- SPATA2 (spermatogenesis associated 2)
- ZNF277 (zinc finger protein 277)
